Transcription factor: RFX1 (regulatory factor X1)
Species: Homo sapiens
Database: ChEA3 tissue library, all tissues
Content: genes co-expressed with the factor in samples of this tissue

Co-expressed genes (300):
CALM1P2, ZNF316, LRRC4B, AF277315.13, RNF157, GARIN2, CSNK1G2, CCDC74A, CYP3A5, NPIPB4, LRFN1, PCSK4, CTD-3066C23.1, GIT1, GTF2IP20, GPS2, REXO1, CCDC9, COQ4, LMNTD2, RP11-163E9.2, FBRS, RARA, RP11-848G14.5, CABS1,
ZNF865, USP9YP14, SPATA3, PRM1, DRICH1, CFAP184, SOFU1, RP11-157L10.1, CCDC54, PRRT3, CAPZA3, TBC1D28, NUDT22, KIF2B, BCRP3, ADAMTS10, PGK2, IFI27L2, RP11-798K23.3, HMGB4, HSFY1, TXNDC2, SPATA31D1, TSKS, TMEM31,
GTSF1L, OR7E156P, LCMT2, RP11-104H15.12, PPP1R2C, FAM171A2, RP11-1379J22.7, CCDC188, GARIN6, PRR30, DUSP21, RNF44, RNF148, CDH23, RP11-566K19.5, OR2H1, ZDHHC19, SRRM5, MAP2K4P1, RP11-384K6.6, RP11-360D2.1, GARIN5B, SPZ1, RP11-206L10.2, SPACA4,
RP11-404K5.2, GARIN3, RP11-578F21.4, SIX2, PRM2, SPATA31F1, RNF151, TBC1D3F, SLC6A10P, C20orf141, C3orf22, RNF133, SPATA31D5P, FAM209A, SPATA31C2, UPP2, TSSK6, SPANXN5, CTC-441N14.4, TMCO5B, CTBP1, RP11-325O24.5, C20orf173, RP11-613H2.1, GOLGA6L7,
TBATA, SPATA31A1, SPAG1, FSCB, ELAVL3, PHF7, TMCO2, ODF1, RP11-266L9.3, SMCP, PSMC1P5, GOLGA6L10, TEX44, PRR12, AC130709.1, SPPL2C, FAM157A, TMEM191C, SPATA31E1, BPIFA3, PPP1R12C, ACTL7B, LRTM3, GOLGA6L22, RP11-98J23.1,
SPATA31C1, TRIM42, TMEM259, HCRTR2, CTA-246H3.8, IQCF4P, TTLL8, CFAP144P1, GOLGA6D, TMEM191A, HSFY1P1, TCP11, DNAJC4, LELP1, MED25, FBRSL1, RP11-727F15.14, C21orf140, FAM187B, C10orf120, RP11-147I11.1, PRM3, GOLGA6L3P, RP11-457D20.2, H1-7,
HLA-F, GOLGA6L2, RP11-244K5.6, TPD52L3, PHOSPHO1, HOMER2P1, ZNF628, SNAPC4, DNAJB8, TNP1, FAM209B, PRNT, CTB-134H23.2, SPATA31F2P, GOLGA6B, ACSBG2, CALR3, AP2A1, NRG2, C1orf35, SUMO1P1, ZNF513, RP11-526D8.7, ADRA2A, SPATA31A3,
CCDC185, LRCH4, MAU2, GOLGA8F, GNB2, HOMER2P2, TPPP2, UBL4B, GARIN1B, PRSS37, ELOA2, ABHD11, NPIPB6, U51561.1, PRKD2, SINHCAFP3, NPIPB7, PHF1, RP4-816N1.8, MROH5, RP11-114H24.2, CHRNA4, RNF126, SIRPD, CRISP2,
NT5DC4, NPM1P40, GPM6A, NEFHP1, RP11-486O13.5, ZMYND15, OR7E104P, C10orf62, RP11-1023L17.2, UBALD1, UBQLN3, GOLGA2P6, FZD9, ZNF646, ADAM6, RXRA, AC007881.4, RP11-100G15.12, LRRC37A6P, DCST2, TSPAN16, ARVCF, MS4A14, MGRN1, RNASEH1P2,
SPATA17, TSSK3, CACNG1, RP13-254B10.1, AKAP4, RP11-117N2.2, CIMAP1D, GOLGA6L6, AC000095.12, SPMIP4, FAM153A, CCDC74B, KMT2B, INAFM1, ATG2A, C16orf78, RP11-249L12.1, WDTC1, FCN1, ZNF444, RTP5, CDK11A, RP11-974F13.5, ZSWIM9, GOLGA8T,
SF3A2, CIC, SBNO2, UBQLNL, TBC1D3B, PACS1, UCK1, ZNF302, RP11-483E23.2, D2HGDH, DNAJB7, STPG3, RP11-823P9.3, GTF2IP12, CSK, GAK, FNDC8, ULK1, DCAF15, TRIM17, RP11-24M17.5, SPATA31A5, PNKP, SPANXN1, SPATC1,
SH2B2, ACTRT2, SPEM1, RAB11B, SPEM2, TMEM191B, MAP3K11, SF1, GOLGA6L5P, COXFA4L2, GMFB, SBK1, GTF2IP13, ACTL7A, MEX3B, IGLON5, SOX30, FMNL1, HSFY2, NSUN4, BOD1L2, STK32C, LRRC74A, PHF2, SCNN1D
